VDR (vitamin D receptor)
Homo sapiens, ChEA3 tissue library, skin

Content: genes co-expressed with the factor in samples of this tissue

Co-expressed genes (300):
TNFRSF1A, RP4-631H13.6, FTLP4, RP11-402J6.3, CNOT12, NFIX, TTC7A, DHX32, EEF1DP2, MAP7D1, SAMD10, BCL9L, AC006461.2, DUSP8P5, PEDS1-UBE2V1, CEBPB, CEBPD, AC003989.3, COL16A1, RP11-90P5.1, FURIN, JDP2, RPL5P13, AL662852.1, AL929561.1,
BX248413.1, CR388407.1, CR547123.1, CR933783.1, TPBG, EHD2, SNX33, LRP10, ANKHD1-EIF4EBP3, SRC, LTBP2, IL1R1, FHIP2B, RXRA, CTD-2372A4.1, DAB2IP, TNRC18, NPR2, SULF2, AC017080.1, PODN, PALLD, ZBTB4, BAG3, GAS6,
FMOD, TRIM8, ELF4, SACK1H, RP11-804H8.5, PCBP1, OR2S2, RAB5B, HGSNAT, PPARD, TEAD3, AFG3L1P, PPP1R13L, TNS4, CAPN1, EPAS1, RP11-158I9.1, OSMR, PTRH2, PRICKLE3, RP11-382B18.5, CDC42EP4, TMEM119, TENM2, LAMP1,
SERPING1, MXRA5, SMTN, TAS1R1, TOR2A, STIM1, RRAS, THBS2, C1R, PLCD3, NFIC, PML, SLC6A9, IL4R, CAMTA2, DUSP7, SLC9A1, RARG, MRC2, EFNB1, COL12A1, NDST1, ARHGAP23, TP53I11, TFE3,
NOX1, NXN, MYO1C, SYNPO, AC083875.2, SLIT3, FBLN2, FSCN1, IRX4, PXDC1, BCL3, PINK1, SLC44A2, ZBTB7A, GPC1, SERINC2, RELA, PDGFRB, MRTFA, BOK, IGFBP4, ADAM33, ADGRA2, TMEM256-PLSCR3, CTDSP2,
ITPR3, RP1-228P16.7, A4GALT, HR, TLE5, MAPKAPK2, TNC, MICALL1, TBX18, CYB5R3, BGN, MEF2D, UBAP1, EPS8L2, GLIS2, ZNF385A, COL6A1, TUBA4A, CEP170B, MMP2, ACKR3, COL8A2, TWIST2, LMCD1, MINK1,
ARSA, CTIF, SLC39A13, NHSL3, S100A10, SFN, ZNF865, ADRA2A, MTSS2, COL6A2, SSH3, JUP, ITGB4, TPT1P1, TMEM184B, TENT4A, PACS1, BNC1, RRAGA, C1QTNF1, BCAS2P2, CDC42EP1, TNFAIP1, MLXIP, PDLIM1,
ISLR, AC234582.2, SLC25A43, KREMEN1, GJD3, C2CD2, SEC16A, PA2G4P4, TRIM29, FKBP9, SCAMP4, SOD3, ZYX, TMBIM1, SNX21, RAB11B, LAD1, GJB3, HTRA1, CALCOCO1, CTDSP1, PRRX2, GNA15, MST1R, RARA,
C1RL, CERCAM, NFASC, ECE1, ARHGEF34P, VPS26B, PAK6, STAT6, MAP2K7, SDC1, FBLN5, ASS1, CEMIP, EGFL6, ADGRD1, WASF2, CA12, SEMA3F, SH3PXD2A, CSF1, ZER1, MFAP4, HNRNPUL2-BSCL2, CCDC92, KRT5,
PLCH2, OSBPL5, ARHGEF5, OPLAH, CLTB, RNH1, CHMP3, HOMER3, PNPLA2, MAP4, S100A16, BHLHE40, RAB7B, MAPK7, MARK2, ZDHHC1, TNIP1, GGTLC4P, MAN2B2, NLRX1, ZFAND3, NATD1, GORASP2, PLXNB2, TOLLIP,
BOC, RAB11FIP5, TEX261, SBNO2, ZNF598, C1S, PLPP3, CARD10, PI4K2A, IL17RE, SEC24D, NCOR2, NXPH4, OR1J4, VPS37C, ANGPTL2, ELOVL1, ESRP2, SVEP1, SH3GL1, NR1D1, KRT14, MTND6P32, WDTC1, PTK7,
ZDHHC3, TRAF3IP2, PPDPF, PLEKHM1, FBLN1, CPXM2, JUNB, NIBAN2, VSTM4, SKI, SORBS3, ZDHHC9, CRTC2, TICAM1, RTL8C, S100A14, ZMIZ1, FAM167A, KCND3, VSIR, TRIM47, TESK1, AP2A1, DLGAP4, KIAA0040
